# fibroblast growth factor receptor activity

Organism: Gallus gallus
Source: Gene Ontology annotations
Aspect: molecular function
Evidence codes: IBA biological aspect of ancestor; IEA electronic annotation; ISS sequence or structural similarity

Combining with a fibroblast growth factor receptor ligand and transmitting the signal across the plasma membrane to initiate a change in cell activity.

Genes annotated directly (5):
- FGFR2 (fibroblast growth factor receptor 2): enables, IEA; IBA
- FGFR1 (fibroblast growth factor receptor 1): enables, IEA; IBA; ISS
- FGFRL1 (fibroblast growth factor receptor-like 1): enables, IBA; IEA
- FGFR4 (fibroblast growth factor receptor 4): enables, IEA; IBA
- FGFR3 (fibroblast growth factor receptor 3): enables, IEA; IBA

Identifier: GO:0005007
Synonyms: FGF receptor activity; FGF-activated receptor activity; FGFR; fibroblast growth factor-activated receptor activity
Parent terms: is a transmembrane receptor protein tyrosine kinase activity
